# Atg12-Atg5-Atg16 complex

Organism: Bos taurus
Source: Gene Ontology annotations
Aspect: cellular component
Evidence codes: IBA biological aspect of ancestor; IEA electronic annotation

A protein complex required for the expansion of the autophagosomal membrane. In budding yeast, this complex consists of Atg12p, Atg5p and Atg16p.

Genes annotated directly (5):
- ATG12 (autophagy related 12): part of, IBA
- ATG16L1 (autophagy related 16 like 1): part of, IBA
- ATG3 (autophagy related 3): part of, IEA
- ATG5 (autophagy related 5): part of, IBA
- WDFY3 (WD repeat and FYVE domain containing 3): colocalizes with, IEA

Identifier: GO:0034274
Parent terms: is a transferase complex; part of cytoplasm
